Organism: Mus musculus
Source: Enrichr library Allen Brain Atlas
Set type: genes expressed above or below the brain average in a brain structure
Resource: http://www.brain-map.org/

Up-regulated or higher (602):
Calb1, Tdrkh, Syce3, Gba2, Pcdh18, Kcna5, Tex22, Gpr17, Secisbp2l, Mphosph10, Sh3gl1, Cdc23, Atoh1, Ecel1, Maged1, SLC22A24, Zcchc7, Rras, Bok, Smarcc2, Kmt5a, Orai2, Spint2, Arhgap36, FAM127C,
Itga10, Vwa3b, Dnmt3l, Gpr50, Grtp1, Rgs16, Sptlc2, C9ORF171, Ppp2r5d, Syt9, Fam53c, Cib2, Cacnb2, Slc11a1, Xkr9, Hdac1, Kcnc2, Atxn7l2, Ece2, Parp8, Tmem89, Kif26b, Nprl3, Nt5dc3, Magel2,
Arvcf, Rnf182, Ranbp6, Nup153, Kitl, Plk5, Wdr6, Brpf1, C14ORF39, Tdo2, Peg10, Gdpd2, Grik1, Ring1, Rtl3, Fgfr4, Aldoc, Kctd21, Ppp1r13b, Ypel4, Gabrg1, Rps15, KIAA0100, Ache, Top3a,
Col25a1, Ntng1, Nags, Glp1r, Tsc2, Klhl2, Rps10, Glg1, Arl10, Map6d1, Galnt17, Rd3, Trit1, Fap, Acot13, Cnksr2, Nr5a1, Peg3, Napa, Susd4, Hip1r, Cldnd2, Il27ra, Wnt16, Cartpt,
Tbc1d22b, Podxl2, Shmt1, Pcyox1, Dcakd, Ak4, Nipal4, Usp29, Cbx4, Scarb2, C4ORF33, Vav3, Med13, Prmt2, Cct5, Gpx1, Trim11, Unc5c, Alpk3, Cdk18, Ramp3, Tmem8b, Gabra4, Tlcd4, Esr1,
Get1, Tnxb, Ccdc85a, Iqcj, Ptprs, Pcgf6, Abat, Gpr22, Cttn, Lpl, Gnb3, Tll2, Tnfrsf13c, Gtsf1, SERPINA1, Xirp2, Amotl1, Rnf169, Dapl1, Gngt2, Stard3nl, Tmem86a, C16ORF52, Dlk1, Safb2,
UTP14C, Extl3, Anapc4, Mpv17l2, Dcc, Kdm1a, Lef1, Crtc1, Pnma8b, Rasl11a, Nop58, Actbl2, Rev1, Cys1, Lin28b, Ntf3, Lgals12, Cdc7, Mesd, Slc8a3, Cdh9, Slc29a1, Rasl10a, Sephs2, Avpi1,
Atp7b, Fhl1, Nnat, Erp29, Vax1, Pmch, Rps27a, Sec24d, Acsl3, St3gal4, Ddx55, Cd200, Fezf1, Fkbp6, Ttc14, Chrm5, Tmbim6, Brd1, Epha8, Pcdha5, Kctd5, Ehd1, Nudt13, Tra2b, Tcea3,
Tbc1d10c, Ubxn6, Igfbpl1, Cbfb, Hspe1, Cmas, Pcdh17, Tyk2, Lrrtm4, Timp2, Fbxo3, Tmx4, Mllt3, Anxa6, Map3k15, Rpl3l, Cdkn1b, Grb10, Slc7a14, Tmem108, Rab27b, Cadm1, Tent4b, Slc32a1, Or52b4,
Ap4m1, Serinc4, KIAA2022, Faim2, Zcchc12, Erg, Gad2, Mtmr12, Rps6ka2, Rcsd1, Cyp1a1, Fmnl3, Lmod3, Galnt1, Agmo, C7ORF43, Ube2d1, St6galnac3, Drc10, Slc44a5, Galns, Chst2, Or14j1, Hoga1, Otp,
Cd109, Hoxa10, Gnai2, Cdkn2c, Zbtb5, Rhbdd2, Aspm, Sbf1, Ptov1, Zfpm2, Gpr68, B4galt4, Otx2, Ccbe1, Magohb, Vat1l, Umps, Auts2, Eml3, Gpr101, Tiam1, Ciita, Col15a1, Col9a2, RSPH3,
Med17, METTL2A, Pip5k1b, Rictor, Galnt5, Prkg2, Spns2, Lrrc15, Rbm15, Socs6, Irag1, Dgki, Sorbs1, Psmg1, Stx5a, LHFP, Itih3, Zmat4, Gps1, Atrx, Zfp277, Tpo, Hdac11, Rxfp3, Sh3d19,
ZNF519, Cnot10, Wac, Blcap, Adamts19, Atp13a4, Slc37a1, Ndn, Rhobtb3, Amhr2, Wsb1, Calb2, Pcdh8, C12ORF10, Smoc2, ZNF565, Pspn, Ssrp1, Lct, C20ORF194, Lrp1b, Kdm6a, Cdh23, Itgb6, Col2a1,
Ulk3, Ctxn2, Tnc, Pak1ip1, Xrn1, Epo, Slitrk6, Mtx2, TNFRSF10A, Gnl3l, Zmym5, Vps13c, Ip6k2, Dync2h1, Rgs10, Pdgfra, Krt18, Kctd6, Pip5k1a, Nmrk1, Cpd, Lhfpl2, Derl1, Arsj, Baiap3,
Nrsn2, Avp, Rabgap1l, Slc1a4, Srsf1, Cd180, Dsp, Hnrnpd, Foxk1, Grm1, Adam21, Dhdds, Nenf, Tmem183a, Xpc, Aamp, Emg1, Eif3a, Fah, Oxt, Pcbp4, Slc6a11, Dock6, Tac2, Tnrc6c,
Colec11, Tubg2, Inpp5a, Fyn, Phf2, Tnfaip8l3, Lyrm4, Neil1, Yod1, Arhgap27, Slc39a6, Snx29, Dync2li1, Pgrmc1, Cnnm2, Dock10, Mmd2, Ccl24, Prox1, Drd3, Borcs5, CYP2C9, Vat1, KIAA0930, Slc50a1,
Smad5, St7, Rit2, Ankrd34c, Grin3a, C20ORF141, Sema4g, Cdk5rap3, Cish, Mtif2, Flnb, Klhl25, Sema5a, Fbxo10, Rev3l, Hcrt, Mknk1, Rnf114, Rab7, Mttp, Zbtb33, Zdbf2, Top1, Fnip2, LOC102288414,
Fbxo21, Tro, Htr4, Canx, Thsd1, Trim66, Pdcd1, Spn, ZNF483, Cadm2, Crlf1, Cd99l2, Ttc13, Robo1, Tlr9, Rph3a, Fhip2a, Usp11, Nsun7, Pnoc, Syt4, Donson, Samd5, ZNF726, Lin9,
Cpsf4, Klf13, Pik3ip1, Gpc3, Usp27x, Grid2ip, Trhr, Tmem38a, Zdhhc22, Mettl8, Psma1, Tpst1, Gabrq, Zfp706, Tnfrsf25, Edem2, Dpf3, Stag2, Sgsm1, Oit3, ZNF189, Clmn, Carmil1, Tcf7l2, Zmym4,
Zmynd8, Prkch, Rcc2, Gnl2, Megf9, Dhx33, Kbtbd2, Gatad2b, Flad1, Pdxk, Cacna1c, Rora, Dalrd3, Lrtm2, Galr1, C9ORF41, Msl2, Klhl22, Fam110b, Ormdl1, Mbd6, Hap1, Vps13b, Epha7, Tfap2e,
Ssr4, Epm2aip1, Pou5f2, Katna1, Pkd1, Sipa1l3, Shprh, Gpx3, Kdm4c, Eef1b2, Resp18, Clvs2, Chml, Gpr12, Plekhg1, Gbe1, Zkscan1, Cybb, Glra3, Ralb, C1ql2, Mospd2, Gprasp1, Exoc3l2, Tox4,
Eef2kmt, Ssbp4, Ddah1, Pex3, Shisal1, Trh, Fam20c, Th, SLC35E2B, Gramd1a, Zmym3, Gpld1, Il1r1, Pnkp, Map3k2, Lrrn2, Ptpn4, Htt, Itgad, Sigirr, Map3k11, Pcdhgc3, Ate1, Ucn3, Ppfia2,
Ezh1, Ippk, C5ORF42, Pmpca, Gjc1, Ankrd2, Tardbp, Grem1, Celsr3, Isl1, Fxyd6, Kcnj13, Mcm4, Lats2, Ero1b, Pcsk1n, Trex1, Wfdc5, LOC728392, Adamts18, Trps1, Cyyr1, Iyd, KIAA1024L, Psme1,
Ptpn3, Prpsap2, Chrnb2, Zfp804a, Adarb2, Ngb, Calcr, Retn, Cwh43, Gss, Gng10, Pex26, Abhd13, Tafa4, Pkd1l1, Nsfl1c, Gad1, Pkp2, Cyp7b1, Med16, Selp, Adarb1, Prkcd, Wdr43, Rassf1,
Rps21, Mfap3

Down-regulated or lower (595):
Dlx1 Utrn Usp44 UGT1A4 C8ORF4 Lmbr1l Fxyd6 Ltb Mre11a Heph Etv6 Sardh Aplf Dna2 Tpx2 Ccn2 Capza3 Arhgap26 Cdkn1a Aldh1a3 Gucy2c Frg1 Lrrcc1 Cdh18 Crbn
Garin5b Wdr44 Acot8 Anxa4 Tnfsf15 Sgsh Ldlrad3 Cd109 Mcrip2 Itga2b Cpxcr1 Jam2 Rtel1 Fbxo46 Tsen54 Col11a1 Ido1 Wdfy2 C3 Ccl19 Cby3 Arhgef16 Ung Or5i1 Ints6l
Dpysl4 Ccr8 Or9a2 Pdcd10 Clec12a Adam33 Foxb1 Kcnip1 Apobec2 Nfic Otc Tchhl1 Ecel1 Osr1 Cyp7a1 Kyat3 F7 Lrrtm3 Map3k13 Ccl1 Epha2 Lox Pofut4 Treml1 Btbd2
B3galt4 Tgfb1i1 Tmem125 Scnn1b Tlx2 Manea Ebf1 Gpx3 Rgs17 Pcgf3 Nrn1l KIAA1522 Calu Mrps2 Pacrg KIAA1751 Prrg2 Pde3b Lim2 Rabgap1 Nif3l1 Cmtm7 Acyp1 Mafk Septin5
Slc47a1 Bmp5 Limk1 Tmem91 Zkscan3 Fntb Cndp1 C3ORF30 Ahsg Sox5 Lamtor3 Gfral Pnpla5 Evx2 Lypd4 Kcnmb1 Tpbg Pcsk9 ZNF438 Prickle3 Scrn3 Ncapd3 SLC35E2B Snx5 KIAA0196
Lair1 Dsc3 Agpat2 Pex26 Dnase2a Gins4 Etaa1 P2rx6 Gal Cdc37 Tbp Mdfic Hspa13 Stard13 Aldh9a1 Ubxn8 Tiprl Trim6 Zswim3 Xkr8 Pipox Yeats4 CXORF21 Gkap1 Nlrp2
Cxcl10 Pcsk1 Ppargc1b Poldip2 Ramac Supt7l Dppa5a Adcy9 Reep4 Pibf1 Cdc42bpg Krt76 Klhl25 Mthfd2 Nup214 Lhx5 Flt1 Yif1a Slc16a3 Clrn1 C8ORF59 Myo5b Sgms2 Gmfb Harbi1
Glt1d1 Slc25a37 Ephx4 Slc5a3 Sorcs1 Mfrp Pfkfb2 Nudt17 Slc27a2 Gfi1b Mest Meis2 Gabrq Adcy7 Tmem170 Pabpc4l Ccn4 Stil Ccdc33 Nts Rabl2 ZNF175 Zdbf2 Ddx49 Otof
Irf4 Eif3k Klhdc7a Hand1 Slco4a1 Ngb Cldn14 Rpia Gprasp3 Sema3a Edem1 Sh3pxd2a Birc7 Msto1 Trim28 Penk Nphs1 Ifit1 Rida Mthfd1l Gpr157 Arl6ip4 P2rx4 Ttll6 Cnr1
Cripto Hspb2 Slc33a1 Orc6 Nox1 Taf1b Adam2 Slc7a5 Washc1 Parm1 FAM205A Plaat5 Ddit4l Galr1 Serpini1 mt-Nd3 Mlxipl Cfl1 LOC100652824 Dusp12 Slc7a6os Manbal Rhbdf1 Sack1h Satl1
Gtf2h5 Asl Faf1 Shisal2b Kcnt1 Dtl Pno1 Pax7 Fbxo27 Fhl1 Vkorc1l1 ACSM2A Cript Cd2 Grm3 Pacsin3 Plek Acox3 Scpep1 Negr1 Dusp10 Riok1 Sfrp1 OR11A1 Coq6
Adat2 Gnrh1 Sync St3gal6 Prcp CCT8L2 C10ORF71 Epx Cntln Pcdhga2 Rtl5 Mageb18 Exoc8 Ccdc13 Nynrin Gbp6 Hsd17b1 Acat2 Hlcs Mmp11 Ambn TAS2R4 Gng4 Lat2 Dnajb12
Ube3b Pla2g6 Sntn Scg2 Crybb2 Lsamp Bri3 Col24a1 Gad2 Aadac Zfp608 Rbp4 Impa2 Antxr1 Cd200r1 Erf Slc6a3 Dcbld1 Kcnv2 Tmem63a Zg16 Plbd1 Pctp Enpp2 Fam149b
Rubcnl Psenen Dcaf10 Ssu72 Ca5b Csk Bmp2k Pold2 Man2a1 Kcnc4 Gad1 Asb4 Cflar Ikzf5 Tnfrsf12a Mybphl Serp1 Stag1 Kcnn1 Pax9 Tap2 Tgif1 Tstd1 Trhr Best2
Barx1 Dner Lims1 Ehmt2 Gpr37 Pcdhb16 LGALS9B Tat Itga10 Selenoi Napg Gucy1a1 Zfand5 Pnrc2 Prdm15 Pde6a Lrguk Poll Cass4 Gpr174 Arhgdig Crhr1 Crtam Aff1 Pcyt1a
Fhip1a LOC101928761 PIH1D3 Slc43a1 Soat1 Ufm1 Cenatac Htr1b Gabrg1 Gng11 Gmds Rnf181 Trim33 Ascc3 Mc1r Ppp4r3b Ppp1r14d Shh Bdkrb2 TAS2R41 Socs4 Lmo2 Ccne1 Baiap2l1 Zc3h4
Pmch KIAA0586 Aurkc Timd4 Myog Rfxank Nek2 Spp1 Parp10 Cmtm4 Ankrd28 Nat1 Slc25a24 Zfp770 Dlk1 Ghdc Nupr1 Cps1 TCTE3 Cldn6 Mapk13 Slc44a4 Fbn2 Zfp691 Cldn9
Gna13 Grtp1 Recql4 Tacr3 Cdh4 Sbno1 Omg Rab3ip S100a10 Lrba Phpt1 Gjd2 Qprt Sigmar1 Syt4 Abcd2 Pcgf5 Dhps Gk Ptcd3 Kazn Adgrl2 Ldoc1 Rest Olfml1
Zfp474 Hspbap1 Kdm4c Zfand2b Cyb5d2 Nsmce1 Rimklb Arnt2 Tshz2 Map2k3 Eps8l3 Mc4r Ccr9 LOC81691 Asgr1 Orc1 Skic2 Hcrtr1 Slc16a4 Smad3 Rax Crh Mknk2 Cblc Vat1l
Prelp Radil Cfap251 Actr6 Ascc1 Sh2d1b1 Hsd17b2 Ccno P4ha3 Rgs10 Rdm1 Atp2b4 Gpam Slc32a1 Gpx7 Gpx6 Tmem218 Sucnr1 Fam76b Ankrd12 Asah2 Mtpap Col5a2 Kcnk13 Mocos Oxgr1
Adamtsl4 Ctf1 Nt5c1a Abca6 Plxna3 Aldh1l2 Tns1 C9ORF3 Snx17 Sgcd Otop1 Ints5 Dolk Os9 Igfbp6 Nme8 C19ORF60 Diablo G6pc2 C19ORF40 Paip1 Xpo4 Utp25 Cdh13 Hmgcl
Gramd2a Ly6g5c Gnb5 Psd4 Inpp5f Gnat1 Slf1 Ptchd1 Mlc1 Vangl2 Gdf9 Mix23 Slc6a8 Sun2 Masp2 Slc37a1 Egln3 Fbxl15 Alcam Cox4i2 Fam111a Ttc12 Pdss2 Erap1 Armc3
Zfp128 Ndufa1 P2ry10 Col6a1 Clptm1l Mnx1 Ube2g1 Slc25a46 Glrx2 Tktl2 Mlxip Mccc1 Etfb Ids Ccdc83 Grid2 Or4e2 Ranbp6 Fsip1 OR2T8 Utp14a Hoxd8 Prkacb Adss1 Casp8ap2
Spag1 Nkpd1 Erbb2 C12ORF42 Per2 Alg1 Ifngr2 Gpr135 Aldh2 Osm Cdh7 Rbpj Grin3b Ppm1m Adgrf2 Dscam Mlana Avil Tent5d

Set: lateral posterior nucleus
